Disease: neurodevelopmental disorder with hypotonia and brain abnormalities
Species: Homo sapiens
Database: GenCC gene-disease validity submissions
Identifier: MONDO:0859187

Genes (1):
- CLCN3 (Cl-/H+ antiporter 3): moderate (autosomal dominant, Ambry Genetics); strong (autosomal dominant, Labcorp Genetics (formerly Invitae)) PMID:34186028; strong (autosomal dominant, G2P) PMID:34186028 PMID:36536096; moderate (autosomal dominant, Broad Center for Mendelian Genomics) PMID:11182090 PMID:12059962
